Organism: Caenorhabditis elegans
Source: WormEnrichr library GO Biological Process AutoRIF
Set type: genes linked to the term through PubMed papers that mention both

Genes (56):
- apx-1 (Anterior pharynx in excess protein 1;Delta-like protein;EGF-like domain-containing protein)
- gck-1 (Germinal center kinase 1;non-specific serine/threonine protein kinase)
- ser-7 (G-protein coupled receptors family 1 profile domain-containing protein)
- flp-21 (GLGPRPLRF-amide)
- zyg-9 (Zygote defective protein 9)
- nfm-1 (FERM domain-containing protein)
- nipi-3 (Protein nipi-3)
- unc-62 (Homeobox protein unc-62)
- nmy-2 (Myosin-11)
- lin-12 (lin-12/Notch intracellular domain)
- unc-40 (Netrin receptor unc-40)
- sup-12 (RRM domain-containing protein)
- flp-5 (GAKFIRF-amide)
- inx-19 (Innexin-19)
- cav-2 (Caveolin-2)
- flp-2 (SPREPIRF-amide)
- lim-4 (LIM/homeobox protein lim-4)
- slo-2 (RCK N-terminal domain-containing protein)
- fem-1 (Sex-determining protein fem-1)
- cav-1 (Caveolin;Caveolin-1)
- cha-1 (Choline O-acetyltransferase)
- sfa-1 (Branchpoint-bridging protein)
- madd-2 (E3 ubiquitin-protein ligase TRIM9)
- unc-55 (Nuclear hormone receptor unc-55)
- egl-17 (uncharacterized protein)
- pha-4 (Defective pharyngeal development protein 4)
- dnj-24 (J domain-containing protein)
- fox-1 (Sex determination protein fox-1)
- cye-1 (G1/S-specific cyclin-E)
- cec-4 (Chromo domain-containing protein cec-4)
- cyh-1 (Cyclin-H)
- hsp-12.2 (Heat shock protein Hsp-12.2)
- egl-5 (Homeobox protein egl-5)
- lin-39 (Homeobox protein lin-39)
- efn-4 (Ephrin-4)
- aptf-4 (Transcription factor aptf-4)
- bkip-1 (BK channel Interacting Protein)
- unc-30 (Homeobox domain-containing protein;Homeobox protein unc-30)
- egl-15 (Myoblast growth factor receptor egl-15;receptor protein-tyrosine kinase)
- dbl-1 (Protein dbl-1)
- unc-2 (Voltage-dependent calcium channel type A subunit alpha-1)
- spon-1 (Spondin-1)
- aptf-2 (Transcription factor aptf-2)
- sem-4 (Spalt-like protein sem-4)
- ceh-28 (Homeobox protein ceh-28)
- spd-2 (Spindle-defective protein 2)
- sem-2 (Transcription factor sem-2)
- madd-4 (Protein madd-4)
- egl-19 (Voltage-dependent L-type calcium channel subunit alpha)
- coel-1 (Tubulin-specific chaperone cofactor E-like protein)
- rab-3 (Ras-related protein Rab-3)
- elt-7 (Transcription factor elt-7)
- mab-5 (Homeobox protein mab-5)
- flp-12 (FMRF-Like Peptide)
- hsp-90 (Heat shock protein 90)
- zag-1 (Zinc finger E-box-binding homeobox protein zag-1)

Gene set: muscle cell differentiation (GO:0042692)
